microRNA set: ribosome biogenesis (GO:0042254)
Species: Homo sapiens
Database: miEAA, GO Annotations indirect mature

microRNAs (323):
hsa-miR-3126-5p hsa-miR-4446-5p hsa-miR-575 hsa-miR-4438 hsa-miR-6807-5p hsa-miR-365a-5p hsa-miR-183-5p hsa-miR-6751-3p hsa-miR-4766-5p hsa-miR-6884-5p hsa-miR-1306-5p hsa-miR-4538 hsa-miR-507 hsa-miR-340-5p hsa-miR-520a-5p hsa-miR-7151-3p hsa-miR-451b hsa-miR-548s hsa-miR-504-3p hsa-miR-6088 hsa-miR-30a-5p hsa-miR-5590-3p hsa-miR-7111-5p hsa-miR-98-5p hsa-miR-2276-3p
hsa-miR-651-3p hsa-miR-6133 hsa-miR-298 hsa-miR-652-3p hsa-miR-6780b-5p hsa-miR-4524a-3p hsa-miR-1226-5p hsa-miR-4644 hsa-let-7a-5p hsa-miR-539-5p hsa-miR-557 hsa-miR-4660 hsa-miR-6834-5p hsa-miR-3180-5p hsa-miR-4534 hsa-miR-30b-5p hsa-miR-3140-3p hsa-miR-155-5p hsa-miR-633 hsa-miR-32-3p hsa-miR-4494 hsa-miR-1203 hsa-miR-6861-5p hsa-miR-5700 hsa-miR-4665-5p
hsa-miR-6079 hsa-miR-1200 hsa-miR-488-3p hsa-miR-30e-5p hsa-miR-4722-3p hsa-miR-7160-5p hsa-miR-1228-3p hsa-miR-185-5p hsa-miR-4525 hsa-miR-4770 hsa-miR-3143 hsa-miR-6870-5p hsa-miR-1910-3p hsa-miR-2392 hsa-miR-6511a-5p hsa-miR-3928-3p hsa-miR-6780a-5p hsa-miR-30d-5p hsa-miR-6747-3p hsa-miR-664a-5p hsa-miR-4684-5p hsa-miR-1247-3p hsa-miR-6721-5p hsa-miR-33b-5p hsa-miR-378a-3p
hsa-miR-3145-3p hsa-miR-760 hsa-miR-6501-3p hsa-miR-331-3p hsa-miR-4511 hsa-miR-4716-3p hsa-miR-671-5p hsa-miR-6893-5p hsa-miR-6849-3p hsa-miR-6894-5p hsa-miR-320b hsa-miR-6848-5p hsa-miR-4324 hsa-miR-296-3p hsa-miR-3926 hsa-miR-3612 hsa-miR-3689a-3p hsa-miR-8057 hsa-miR-3158-3p hsa-miR-525-5p hsa-miR-483-3p hsa-miR-30b-3p hsa-miR-744-3p hsa-miR-4756-3p hsa-miR-382-5p
hsa-miR-7154-3p hsa-miR-365b-5p hsa-miR-6779-5p hsa-miR-941 hsa-miR-4797-3p hsa-miR-8052 hsa-miR-193b-3p hsa-miR-3689c hsa-miR-106a-5p hsa-miR-4745-5p hsa-miR-4481 hsa-let-7f-5p hsa-miR-23b-3p hsa-miR-92a-3p hsa-miR-6734-5p hsa-miR-6846-5p hsa-miR-6127 hsa-miR-4654 hsa-miR-6828-5p hsa-miR-3064-5p hsa-miR-4803 hsa-miR-6794-5p hsa-miR-29a-3p hsa-miR-650 hsa-miR-6089
hsa-miR-4537 hsa-miR-27b-3p hsa-miR-423-5p hsa-miR-4314 hsa-miR-192-5p hsa-miR-4755-5p hsa-miR-5681a hsa-miR-4794 hsa-miR-4309 hsa-let-7b-5p hsa-miR-17-3p hsa-miR-137-3p hsa-miR-4264 hsa-miR-122-5p hsa-miR-5093 hsa-miR-6124 hsa-miR-940 hsa-miR-583 hsa-miR-514a-5p hsa-miR-766-5p hsa-miR-544b hsa-miR-4772-5p hsa-miR-455-3p hsa-miR-6890-3p hsa-miR-6741-3p
hsa-miR-4653-3p hsa-miR-5010-5p hsa-miR-450b-5p hsa-miR-3119 hsa-miR-4668-5p hsa-miR-6878-5p hsa-miR-4294 hsa-miR-4676-5p hsa-miR-324-5p hsa-let-7e-5p hsa-miR-26b-5p hsa-miR-4271 hsa-miR-30c-2-3p hsa-miR-509-5p hsa-miR-181b-2-3p hsa-miR-8085 hsa-miR-3680-3p hsa-miR-425-5p hsa-miR-6788-5p hsa-miR-937-3p hsa-miR-615-3p hsa-miR-549a-3p hsa-miR-383-3p hsa-miR-5584-5p hsa-miR-1236-3p
hsa-miR-6731-5p hsa-miR-6504-3p hsa-miR-1298-3p hsa-miR-4418 hsa-miR-4786-3p hsa-miR-4284 hsa-miR-665 hsa-miR-1273h-5p hsa-miR-6771-3p hsa-miR-4728-5p hsa-miR-6515-5p hsa-miR-4306 hsa-miR-320a-3p hsa-miR-6785-5p hsa-miR-4697-5p hsa-miR-6730-5p hsa-miR-935 hsa-miR-3929 hsa-miR-3613-3p hsa-miR-1289 hsa-miR-330-5p hsa-miR-4443 hsa-miR-4420 hsa-miR-1304-3p hsa-miR-125a-3p
hsa-miR-138-5p hsa-miR-4649-3p hsa-miR-3689b-3p hsa-miR-125b-5p hsa-miR-6827-3p hsa-miR-542-3p hsa-miR-25-3p hsa-miR-4733-5p hsa-miR-4683 hsa-miR-4468 hsa-miR-1301-3p hsa-miR-149-3p hsa-miR-6892-3p hsa-miR-653-3p hsa-miR-619-5p hsa-miR-4723-5p hsa-miR-3198 hsa-miR-92b-3p hsa-miR-2276-5p hsa-miR-1275 hsa-miR-204-3p hsa-miR-5187-5p hsa-miR-125a-5p hsa-miR-484 hsa-miR-4433a-3p
hsa-miR-143-3p hsa-miR-7106-5p hsa-miR-4453 hsa-miR-485-5p hsa-miR-4730 hsa-miR-4696 hsa-miR-6822-3p hsa-miR-6727-3p hsa-miR-4769-5p hsa-miR-224-5p hsa-miR-181b-3p hsa-miR-555 hsa-miR-103a-3p hsa-miR-6883-5p hsa-miR-4478 hsa-miR-3654 hsa-miR-15b-5p hsa-miR-1199-5p hsa-miR-4708-5p hsa-miR-6504-5p hsa-miR-6808-5p hsa-miR-6514-5p hsa-miR-186-5p hsa-miR-1827 hsa-miR-149-5p
hsa-miR-509-3-5p hsa-miR-6506-5p hsa-miR-18a-5p hsa-miR-4432 hsa-miR-4510 hsa-miR-5698 hsa-miR-635 hsa-miR-423-3p hsa-miR-30c-1-3p hsa-miR-4504 hsa-miR-5047 hsa-miR-1237-5p hsa-miR-6516-5p hsa-miR-495-5p hsa-miR-196a-5p hsa-miR-6502-3p hsa-miR-3199 hsa-miR-1184 hsa-miR-875-3p hsa-miR-4797-5p hsa-miR-3185 hsa-miR-4274 hsa-miR-8055 hsa-miR-8082 hsa-miR-642a-5p
hsa-miR-4488 hsa-miR-548b-3p hsa-miR-3914 hsa-miR-2278 hsa-miR-1307-3p hsa-miR-765 hsa-miR-142-5p hsa-miR-6081 hsa-miR-6728-5p hsa-miR-6129 hsa-miR-9-5p hsa-miR-4771 hsa-miR-1243 hsa-miR-33a-5p hsa-miR-6722-5p hsa-miR-326 hsa-miR-3190-5p hsa-miR-877-5p hsa-miR-877-3p hsa-miR-625-5p hsa-miR-4646-5p hsa-miR-6130 hsa-miR-4638-5p hsa-miR-3192-5p hsa-miR-548c-3p
hsa-miR-4725-3p hsa-miR-25-5p hsa-miR-1-3p hsa-miR-24-3p hsa-miR-6875-5p hsa-miR-27a-3p hsa-miR-302c-5p hsa-miR-4495 hsa-miR-5006-5p hsa-miR-129-5p hsa-miR-30c-5p hsa-miR-4768-3p hsa-miR-128-3p hsa-miR-340-3p hsa-miR-6774-5p hsa-miR-644a hsa-miR-196a-3p hsa-miR-383-5p hsa-miR-571 hsa-miR-5006-3p hsa-miR-16-5p hsa-miR-6799-5p hsa-miR-4722-5p
